Disease: autosomal recessive nonsyndromic deafness 1B
Species: Homo sapiens
Database: Rat Genome Database disease ontology annotations
Description: An autosomal recessive nonsyndromic deafness that is characterized by prelingual onset with usually stable hearing loss and has material basis in mutation in the GJB6 gene on chromosome 13q12.
Identifier: DOID:0110476
Synonyms: autosomal recessive deafness 1B; AUTOSOMAL RECESSIVE NONSYNDROMIC HEARING LOSS 1B; DFNB1B
Parent terms: is a autosomal recessive nonsyndromic deafness
Evidence codes: EXP inferred from experiment; IAGP association of genotype and phenotype

Genes annotated directly (2):
- GJB2 (gap junction protein beta 2): IAGP from ClinVar PMID:10049954; IAGP from ClinVar PMID:10204859; IAGP from ClinVar PMID:10218527; 4 more
- GJB6 (gap junction protein beta 6): EXP from CTD; IAGP from OMIM; IAGP from ClinVar PMID:10471490; 4 more
